GO term: regulation of odontoblast differentiation
Species: Homo sapiens
Database: Gene Ontology annotations
Description: Any process that modulates the frequency, rate or extent of odontoblast differentiation.
Identifier: GO:1901329
Parent terms: is a regulation of epithelial cell differentiation
Regulates: regulates odontoblast differentiation
Child terms with annotated genes: negative regulation of odontoblast differentiation (1); positive regulation of odontoblast differentiation (7)
Aspect: biological process
Evidence codes: IDA direct assay; IEA electronic annotation; ISS sequence or structural similarity

Genes annotated directly (3):
- CEBPB (CCAAT enhancer binding protein beta): involved in, IEA; ISS PMID:15308669
- NFE2L1 (NFE2 like bZIP transcription factor 1): involved in, IDA PMID:15308669
- DSPP (dentin sialophosphoprotein): involved in, ISS PMID:15308669

Further genes annotated to more specific terms (8):
RPTOR, BMP4, IPO7, MSX1, CTNNB1, BMP2, LEF1, SERPINE1
